autosomal recessive spinocerebellar ataxia 30
Homo sapiens, Rat Genome Database disease ontology annotations

An autosomal recessive cerebellar ataxia characterized by childhood-onset global developmental delay with variably impaired intellectual development, motor dysfunction, and cerebellar ataxia that has material basis in homozygous mutation in the PITRM1 gene on chromosome 10p15.

Identifier: DOID:0070411
Synonyms: PITRM1-RELATED CONDITION; SCAR30
Parent terms: is a autosomal recessive cerebellar ataxia
Evidence codes: IAGP association of genotype and phenotype

Genes annotated directly (1):
- PITRM1 (pitrilysin metallopeptidase 1): IAGP from ClinVar; IAGP from OMIM; IAGP from ClinVar PMID:25741868; 1 more
